CD8 receptor binding (GO:0042610)
Mus musculus, miEAA, GO Annotations indirect mature

microRNAs (25):
- mmu-miR-486a-5p
- mmu-miR-126a-5p
- mmu-miR-712-5p
- mmu-miR-3473c
- mmu-miR-324-3p
- mmu-miR-129-5p
- mmu-miR-181a-5p
- mmu-miR-3074-1-3p
- mmu-miR-301b-3p
- mmu-miR-673-3p
- mmu-miR-291a-5p
- mmu-miR-181c-5p
- mmu-miR-3093-5p
- mmu-miR-331-3p
- mmu-miR-409-3p
- mmu-miR-291b-5p
- mmu-miR-486b-5p
- mmu-miR-181d-5p
- mmu-miR-335-5p
- mmu-miR-328-3p
- mmu-miR-1968-5p
- mmu-miR-3058-5p
- mmu-miR-669c-5p
- mmu-miR-181b-5p
- mmu-miR-669n
